# TFIIH-class transcription factor complex binding

Organism: Saccharomyces cerevisiae S288C
Source: Gene Ontology annotations
Aspect: molecular function
Evidence codes: IBA biological aspect of ancestor; IDA direct assay

Binding to a general RNA polymerase II transcription factor belonging to the TFIIH complex, one of the factors involved in formation of the preinitiation complex (PIC) by RNA polymerase II.

Genes annotated directly (4):
- TFA2 (transcription factor TFIIE subunit TFA2): contributes to, IDA PMID:8702741; IBA
- TFA1 (transcription factor TFIIE subunit TFA1): contributes to, IDA PMID:8702741
- GAL11 (Gal11p): enables, IDA PMID:10973956
- MED11 (Med11p): enables, IDA PMID:18691966

Identifier: GO:0001097
Synonyms: TFIIH-class transcription factor binding
Parent terms: is a RNA polymerase II general transcription initiation factor binding
